# Carcinoma, Renal Cell

Organism: Homo sapiens
Source: miEAA, HMDD precursor

microRNAs (173):
hsa-mir-320a, hsa-mir-571, hsa-mir-151a, hsa-mir-137, hsa-mir-139, hsa-mir-130b, hsa-mir-30c-2, hsa-mir-150, hsa-let-7b, hsa-mir-509-1, hsa-mir-127, hsa-mir-135a-2, hsa-mir-34b, hsa-mir-378h, hsa-mir-216b, hsa-mir-200a, hsa-mir-101-2, hsa-mir-29c, hsa-mir-200c, hsa-mir-646, hsa-mir-514a-2, hsa-mir-96, hsa-mir-23b, hsa-mir-629, hsa-let-7g,
hsa-mir-106b, hsa-mir-20a, hsa-mir-1285-2, hsa-mir-365a, hsa-mir-215, hsa-mir-455, hsa-mir-26a-1, hsa-mir-1290, hsa-mir-106a, hsa-mir-320b-1, hsa-mir-146b, hsa-mir-16-2, hsa-mir-193b, hsa-mir-30b, hsa-mir-218-1, hsa-mir-193a, hsa-mir-124-3, hsa-mir-372, hsa-mir-7-1, hsa-mir-378d-2, hsa-mir-502, hsa-mir-335, hsa-mir-760, hsa-mir-182, hsa-mir-200b,
hsa-mir-339, hsa-mir-138-1, hsa-let-7a-2, hsa-mir-451a, hsa-mir-625, hsa-mir-154, hsa-mir-138-2, hsa-mir-217, hsa-mir-378d-1, hsa-mir-452, hsa-mir-149, hsa-mir-192, hsa-mir-92a-1, hsa-mir-10b, hsa-mir-92a-2, hsa-mir-378e, hsa-mir-489, hsa-mir-99b, hsa-mir-100, hsa-mir-378b, hsa-mir-218-2, hsa-mir-199a-1, hsa-mir-205, hsa-mir-129-2, hsa-mir-34c,
hsa-let-7a-3, hsa-mir-146a, hsa-let-7d, hsa-mir-199b, hsa-mir-18a, hsa-mir-133b, hsa-mir-1285-1, hsa-mir-424, hsa-mir-378g, hsa-mir-15a, hsa-mir-34a, hsa-mir-22, hsa-let-7a-5p, hsa-mir-9-1, hsa-mir-143, hsa-mir-508, hsa-mir-381, hsa-mir-221, hsa-mir-429, hsa-mir-124-2, hsa-mir-151b, hsa-mir-199a-2, hsa-mir-155, hsa-mir-19a, hsa-mir-378c,
hsa-mir-1233-1, hsa-mir-378f, hsa-mir-514a-3, hsa-mir-224, hsa-mir-509-3, hsa-mir-21, hsa-mir-17, hsa-mir-1291, hsa-let-7a-1, hsa-mir-142, hsa-let-7f-2, hsa-mir-126, hsa-mir-93, hsa-mir-378i, hsa-mir-363, hsa-mir-134, hsa-mir-101-1, hsa-mir-184, hsa-mir-9-3, hsa-mir-1233-2, hsa-mir-19b-1, hsa-mir-183, hsa-mir-210, hsa-mir-454, hsa-mir-3065,
hsa-mir-203a, hsa-mir-30c-1, hsa-mir-320b-2, hsa-let-7i, hsa-mir-16-1, hsa-mir-605, hsa-mir-302c, hsa-mir-196a-1, hsa-mir-181a-2, hsa-mir-185, hsa-mir-30d, hsa-mir-484, hsa-let-7f-1, hsa-mir-195, hsa-mir-144, hsa-mir-27a, hsa-mir-99a, hsa-mir-367, hsa-mir-509-2, hsa-mir-124-1, hsa-mir-222, hsa-mir-141, hsa-mir-135a-1, hsa-mir-9-2, hsa-mir-26a-2,
hsa-mir-148a, hsa-mir-362, hsa-let-7e, hsa-mir-514a-1, hsa-mir-30a, hsa-mir-708, hsa-mir-26b, hsa-mir-425, hsa-mir-378a, hsa-mir-206, hsa-mir-655, hsa-mir-302b, hsa-mir-510, hsa-mir-204, hsa-mir-663a, hsa-mir-365b, hsa-mir-495, hsa-mir-122, hsa-mir-145, hsa-mir-2278, hsa-mir-670, hsa-let-7f-5p, hsa-let-7c
